Exc L6 FEZF2 KLK7, allen brain
Homo sapiens, Human Reference Atlas ASCT+B tables

Located in: Primary motor cortex
Organ: allen brain
References: Bakken, Trygve E et al. 2021. “Comparative Cellular Analysis of Motor Cortex in Human, Marmoset and Mouse.” Nature 598 (7879): 111–19. https://doi.org/10.1038/s41586-021-03465-8.; https://doi.org/10.1038/s41586-021-03465-8

Gene markers (2):
LOC101927439 MDFIC
